Structure: SABD
Species: Caenorhabditis elegans
Database: Alliance of Genome Resources curated wild-type expression
Description: Ring interneuron, anteriorly projecting process that runs sublaterally, synapses to anterior body muscles in L1
Identifier: WBbt:0004999
Parent terms: is a SAB; is a retrovesicular ganglion neuron

Genes expressed here (43):
- ceh-100 (Homeobox domain-containing protein): (L4 larva Ce, expression assay) PMID:32814896
- ceh-18 (Homeobox protein ceh-18;POU domain protein): (L4 larva Ce, in situ reporter) PMID:32814896
- ceh-20 (Homeobox protein ceh-20): (L4 larva Ce, expression assay) PMID:32814896
- ceh-21 (Homeobox protein ceh-21): (L4 larva Ce, in situ reporter) PMID:32814896
- ceh-30 (Homeobox protein ceh-30): (L4 larva Ce, in situ reporter) PMID:32814896
- ceh-38 (Homeobox protein ceh-38;One cut domain family member): (L4 larva Ce, in situ reporter) PMID:32814896
- ceh-39 (Homeobox protein ceh-39): (L4 larva Ce, in situ reporter) PMID:32814896
- ceh-41 (Homeobox domain-containing protein): (L4 larva Ce, in situ reporter) PMID:32814896
- ceh-44 (Homeobox protein cut-like ceh-44): (L4 larva Ce, expression assay) PMID:32814896
- ceh-48 (One cut domain family member): (L4 larva Ce, in situ reporter) PMID:32814896
- ceh-58 (Homeobox domain-containing protein): (L4 larva Ce, expression assay) PMID:32814896
- ceh-74 (Homeobox domain-containing protein): (L4 larva Ce, in situ reporter) PMID:32814896
- ceh-82 (Homeobox domain-containing protein): (L4 larva Ce, in situ reporter) PMID:32814896
- ceh-88 (Homeobox domain-containing protein): (L4 larva Ce, in situ reporter) PMID:32814896
- ceh-89 (Homeodomain-only protein): (L4 larva Ce, expression assay) PMID:32814896
- cho-1 (High-affinity choline transporter 1): (Nematoda Life Stage, in situ reporter) PMID:26705699
- egl-44 (TEA domain-containing protein;Transcription enhancer factor-like protein egl-44): (Nematoda Life Stage, in situ reporter) PMID:30291162
- exp-1 (Gamma-aminobutyric acid receptor exp-1): (Nematoda Life Stage, in situ reporter) PMID:14555952
- fax-1 (Nuclear hormone receptor family member fax-1): (Nematoda Life Stage, in situ reporter) PMID:10648229
- flp-11 (SPLDEEDFAPESPLQ-amide): (Nematoda Life Stage, in situ reporter) PMID:15236235
- gab-1 (Gamma-aminobutyric acid receptor subunit beta): (Nematoda Life Stage, in situ reporter) PMID:27740909
- glr-4 (GLutamate Receptor family (AMPA)): (Nematoda Life Stage, in situ reporter) PMID:33378642; (Nematoda Life Stage, in situ reporter) PMID:11222641; 1 more
- glr-5 (GLutamate Receptor family (AMPA)): (Nematoda Life Stage, in situ reporter) PMID:11222641
- inx-8 (Innexin-8): (Nematoda Life Stage, in situ reporter) PMID:19621339
- lgc-37 (Ligand-Gated ion Channel): (Nematoda Life Stage, in situ reporter) PMID:27740909
- lin-29 (C2H2-type domain-containing protein;Zinc finger transcription factor lin-29): (L4 larva Ce, expression assay) PMID:30599092; (adult Ce, expression assay) PMID:30599092
- lin-41 (Protein lin-41): (Nematoda Life Stage, expression assay) PMID:35622497
- madd-4 (Protein madd-4): (Nematoda Life Stage, in situ reporter) PMID:22014523
- npr-2 (G-protein coupled receptors family 1 profile domain-containing protein): (Nematoda Life Stage, in situ reporter) PMID:25527285
- nsy-7 (Transcription factor nsy-7): (L4 larva Ce, in situ reporter) PMID:32814896
- ser-2 (G-protein coupled receptors family 1 profile domain-containing protein;Tyramine receptor Ser-2): (Nematoda Life Stage, in situ reporter) PMID:14568548
- sng-1 (Synaptogyrin homolog 1): (Nematoda Life Stage, immunohistochemistry) PMID:11514616
- srh-15 (Serpentine Receptor, class H): (Nematoda Life Stage, in situ reporter) PMID:33378642
- sup-1 (Protein SUP-1): (Nematoda Life Stage, in situ reporter) PMID:23051648
- syg-1 (Ig-like domain-containing protein;Synaptogenesis protein syg-1): (Nematoda Life Stage, in situ reporter) PMID:19341471
- unc-129 (BMP-like protein unc-129): (adult Ce, in situ reporter) PMID:28677525; (all stages Ce, in situ reporter) PMID:25913400; 1 more
- unc-17 (Vesicular acetylcholine transporter unc-17): (Nematoda Life Stage, in situ reporter) PMID:26705699
- unc-3 (Transcription factor unc-3): (larva Ce, in situ reporter) PMID:25913400; (adult Ce, in situ reporter) PMID:25913400
- unc-4 (Homeobox protein unc-4): (Nematoda Life Stage, in situ reporter) PMID:7555714; (Nematoda Life Stage, in situ reporter) PMID:11245684; 2 more
- unc-62 (Homeobox protein unc-62): (L4 larva Ce, in situ reporter) PMID:32814896
- unc-8 (Degenerin unc-8): (Nematoda Life Stage, in situ reporter) PMID:25913400; (Nematoda Life Stage, in situ reporter) PMID:33378642
- zag-1 (Zinc finger E-box-binding homeobox protein zag-1): (L4 larva Ce, in situ reporter) PMID:32814896
- zfh-2 (Zinc Finger and Homeobox;Zinc finger homeobox protein 4;Zinc finger protein): (L4 larva Ce, expression assay) PMID:32814896
